Organism: Mus musculus
Source: Gene Ontology annotations
Aspect: cellular component
Evidence codes: IBA biological aspect of ancestor; IDA direct assay; IEA electronic annotation; IMP mutant phenotype; ISO sequence orthology; ISS sequence or structural similarity

Genes annotated directly (127):
- Ssx2ip (SSX family member 2 interacting protein): is active in, IBA | located in, IDA PMID:24356449; ISO
- Ahi1 (Abelson helper integration site 1): is active in, IBA | located in, IDA PMID:19625297; IDA (part of inner medullary collecting duct) PMID:19625297; IDA PMID:19718039; IDA (part of inner medullary collecting duct) PMID:19718039; 2 more
- Pcm1 (pericentriolar material 1): is active in, IBA | located in, IDA (part of camera-type eye photoreceptor cell; part of retina) PMID:22031837; IEA; ISO
- Rpgrip1l (Rpgrip1-like): located in, IDA (part of fibroblast) PMID:17553904; ISO; IEA; ISO PMID:17558409
- Rpgr (retinitis pigmentosa GTPase regulator): located in, IDA PMID:16043481
- Nme3 (NME/NM23 nucleoside diphosphate kinase 3): located in, IDA PMID:30111592
- Cfap144 (cilia and flagella associated protein 144): located in, IDA PMID:27914912
- Psen2 (presenilin 2): located in, IDA (part of epidermis) PMID:21703454
- Mark4 (MAP/microtubule affinity regulating kinase 4): located in, ISO | part of, IEA
- Daw1 (dynein assembly factor with WDR repeat domains 1): located in, ISS
- Ift57 (intraflagellar transport 57): located in, IDA PMID:17931679; IDA (part of fibroblast) PMID:23955340; ISO PMID:22922713
- Nedd1 (neural precursor cell expressed, developmentally down-regulated gene 1): is active in, IBA | located in, IDA (part of fibroblast) PMID:18239929; IDA (part of duodenum) PMID:18239929
- Mapre1 (microtubule-associated protein, RP/EB family, member 1): located in, IDA (part of fibroblast) PMID:17600711; IEA; ISO
- Nme7 (NME/NM23 family member 7): located in, IDA PMID:21289087; IDA PMID:39824631; IEA; ISO
- Mlf1 (myeloid leukemia factor 1): located in, IDA PMID:27914912
- Cep63 (centrosomal protein 63): is active in, IBA | located in, ISO
- Tubg1 (tubulin, gamma 1): located in, IDA PMID:20592197
- Odf2l (outer dense fiber of sperm tails 2-like): is active in, IBA | located in, ISS; ISO
- Gle1 (GLE1 RNA export mediator): located in, ISO | part of, IEA
- Spag5 (sperm associated antigen 5): located in, IDA (part of retinal rod cell) PMID:23351521
- Nphp4 (nephronophthisis 4 (juvenile) homolog (human)): is active in, IBA | located in, ISO; IEA
- Gas2l2 (growth arrest-specific 2 like 2): colocalizes with, IMP PMID:30665704; IEA; ISO
- Ttc8 (tetratricopeptide repeat domain 8): is active in, IBA | located in, IEA; ISO; ISO PMID:22922713
- Topors (topoisomerase I binding, arginine/serine-rich): is active in, IBA | located in, IDA (part of photoreceptor cell) PMID:21159800; IEA; ISO
- Tbc1d31 (TBC1 domain family, member 31): is active in, IBA; ISO | located in, ISS; IEA; ISO
- Odad3 (outer dynein arm docking complex subunit 3): is active in, IBA | located in, IDA PMID:24067530
- Akap9 (A kinase anchor protein 9): located in, IDA (part of camera-type eye photoreceptor cell; part of retina) PMID:22031837; IDA (part of ependymal cell; part of 9+2 motile cilium; part of subapical part of cell) PMID:29891944
- Kifap3 (kinesin-associated protein 3): located in, IDA PMID:19384852
- Ift81 (intraflagellar transport 81): is active in, IBA | located in, ISS; ISO | part of, IEA
- C2cd3 (C2 calcium-dependent domain containing 3): located in, IDA PMID:19004860; IDA (part of fibroblast) PMID:19004860; IEA; ISO
- Bbs9 (Bardet-Biedl syndrome 9): located in, ISO; ISO PMID:22922713
- Cenpf (centromere protein F): located in, IDA (part of fibroblast) PMID:25564561
- Cibar1 (CBY1 interacting BAR domain containing 1): is active in, IBA | located in, IDA PMID:27528616; IEA
- Cetn4 (centrin 4): located in, IDA (part of ciliated cell; part of brain) PMID:12802058; IDA (part of retina) PMID:15347651
- Cpap (centrosome assembly and centriole elongation protein): located in, IDA PMID:23213448
- Ttll4 (tubulin tyrosine ligase-like family, member 4): is active in, IDA PMID:17499049; IBA
- Cfap206 (cilia and flagella associated protein 206): is active in, IBA | located in, IDA PMID:32376681
- Cfap126 (cilia and flagella associated protein 126): is active in, IBA | located in, IDA PMID:25296022
- Ezr (ezrin): located in, IDA (part of trachea epithelium) PMID:14996907
- Drc4 (dynein regulatory complex subunit 4): is active in, IBA | located in, IDA PMID:16643277; IDA PMID:21659505
- Ttbk2 (tau tubulin kinase 2): is active in, IBA | located in, IDA PMID:23141541; ISO
- Ift140 (intraflagellar transport 140): is active in, IBA | located in, IDA (part of skeleton; part of kidney; part of camera-type eye) PMID:23418020; IDA (part of fibroblast) PMID:23955340; IDA (part of retinal cone cell) PMID:24619649; IDA (part of retinal rod cell) PMID:24619649; 2 more
- Akt1 (Akt serine/threonine kinase 1): located in, IDA (part of preadipocyte) PMID:19596798; ISO
- Ssna1 (SS nuclear autoantigen 1): is active in, IBA | located in, IDA PMID:21289087; IEA; ISO
- Ift54 (intraflagellar transport 54): is active in, IBA | located in, IDA PMID:21945076
- Dnaaf2 (dynein, axonemal assembly factor 2): located in, ISO; ISO PMID:23139803
- Ift20 (intraflagellar transport 20): is active in, IBA | located in, IDA (part of camera-type eye photoreceptor cell; part of retina) PMID:22031837; IEA; ISO
- Dctn1 (dynactin 1): located in, IDA (part of fibroblast) PMID:17600711; ISO
- Cilk1 (ciliogenesis associated kinase 1): located in, IDA PMID:24853502
- Ttll7 (tubulin tyrosine ligase-like family, member 7): is active in, IDA PMID:17499049; IBA
- Cimap3 (ciliary microtubule associated protein 3): is active in, IDA (part of intermediate epitheliocyte; part of node) PMID:20643351; IBA | located in, IDA PMID:20643351
- Rab8a (RAB8A, member RAS oncogene family): located in, IDA (part of inner medullary collecting duct) PMID:19625297; IDA PMID:25860027; ISO
- Bloc1s6 (biogenesis of lysosomal organelles complex-1, subunit 6, pallidin): is active in, IDA PMID:28576874
- Ift70b (intraflagellar transport 70B): located in, ISO PMID:22922713
- Ift56 (intraflagellar transport 56): is active in, IBA | located in, IDA (part of inner medullary collecting duct) PMID:22718903; IDA PMID:24596149
- Bbs1 (Bardet-Biedl syndrome 1): located in, ISO PMID:22922713
- Cby1 (chibby family member 1, beta catenin antagonist): located in, IDA (part of epithelial cell; part of nasopharynx epithelium) PMID:19364920; IDA PMID:22508513
- 1700012B09Rik (RIKEN cDNA 1700012B09 gene): located in, IDA PMID:27914912; IMP PMID:28666954
- Dzip1l (DAZ interacting protein 1-like): is active in, IBA | located in, IDA PMID:29487109; ISS; ISO
- Cibar2 (CBY1 interacting BAR domain containing 2): is active in, IBA | located in, IDA PMID:27528616; IEA
- Ttll6 (tubulin tyrosine ligase-like family, member 6): is active in, IDA PMID:17499049; IBA | located in, ISS; IEA; ISO
- Pkd2 (polycystin 2, transient receptor potential cation channel): located in, IDA (part of camera-type eye photoreceptor cell; part of retina) PMID:22031837; ISO; IEA
- Bbs7 (Bardet-Biedl syndrome 7): is active in, IBA | located in, IDA PMID:22302990; ISO PMID:22922713
- Rp2 (retinitis pigmentosa 2 homolog): located in, IDA (part of retina) PMID:20106869; ISO; IEA; ISO PMID:20106869
- Wdr11 (WD repeat domain 11): located in, IDA PMID:29263200; IEA; ISO
- Armc9 (armadillo repeat containing 9): is active in, IBA | located in, IEA; ISS; ISO
- Cetn2 (centrin 2): located in, IDA (part of retina) PMID:15347651; IDA (part of outer nuclear layer of retina) PMID:20081859; IDA (part of ependymal cell; part of apical part of cell; part of 9+2 motile cilium) PMID:29891944
- Spaca9 (sperm acrosome associated 9): located in, IDA PMID:27914912
- Ift88 (intraflagellar transport 88): is active in, IBA | located in, IDA (part of ciliated cell; part of epithelial layer of efferent duct) PMID:11251073; IDA (part of ciliated cell; part of lung epithelium) PMID:11251073; IDA (part of ependymal cell; part of brain) PMID:11251073; IDA PMID:11854326; 5 more
- Fam161a (family with sequence similarity 161, member A): located in, IDA PMID:22791751; IDA (part of photoreceptor cell) PMID:24833722; ISS; ISO
- Ift122 (intraflagellar transport 122): located in, IDA PMID:21209331; IEA; ISO
- Ift80 (intraflagellar transport 80): is active in, IDA (part of preosteoblast) PMID:26996322 | located in, ISO PMID:22922713
- Irs1 (insulin receptor substrate 1): located in, IDA (part of preadipocyte) PMID:19596798
- Arhgap35 (Rho GTPase activating protein 35): located in, IDA PMID:26859289
- Cetn3 (centrin 3): located in, IDA (part of retina) PMID:15347651; IDA (part of photoreceptor cell) PMID:24833722; ISO
- Dlg5 (discs large MAGUK scaffold protein 5): located in, IDA PMID:25644602
- Wdr35 (WD repeat domain 35): located in, IDA PMID:21473986
- Cep41 (centrosomal protein 41): is active in, IBA | located in, IDA PMID:22246503; IEA; ISO
- Evc (EvC ciliary complex subunit 1): located in, IDA PMID:17660199
- Ttll11 (tubulin tyrosine ligase-like family, member 11): is active in, IDA PMID:17499049; IBA
- Cfap410 (cilia and flagella associated protein 410): located in, IDA PMID:26167768; IDA (part of retina; part of photoreceptor cell cilium) PMID:29899041; IEA; ISO
- Ift52 (intraflagellar transport 52): located in, IDA (part of retina; part of photoreceptor cell cilium) PMID:29899041; ISO PMID:22922713
- Whrn (whirlin): located in, IDA (part of retina) PMID:17906286
- Dzip1 (DAZ interacting protein 1): is active in, IBA | located in, IMP (part of fibroblast) PMID:23955340; IDA PMID:25860027; IDA PMID:31118289; IEA; 1 more
- Cep128 (centrosomal protein 128): located in, IEA; ISO; ISO PMID:35296684
- Ttll9 (tubulin tyrosine ligase-like family, member 9): is active in, IDA PMID:17499049; IBA
- Arl3 (ADP-ribosylation factor-like 3): located in, IDA PMID:26455799; ISO
- Kif7 (kinesin family member 7): located in, IDA PMID:25644602
- Kncn (kinocilin): is active in, IBA | located in, IDA (part of auditory hair cell; part of organ of Corti) PMID:15855039
- Atxn10 (ataxin 10): located in, IDA PMID:34970537
- Pcnt (pericentrin (kendrin)): located in, IDA PMID:15337773; IDA (part of fibroblast) PMID:17600711; IDA (part of olfactory epithelial cell) PMID:22031837; IDA (part of camera-type eye photoreceptor cell) PMID:22031837; 1 more
- Camsap3 (calmodulin regulated spectrin-associated protein family, member 3): located in, IDA PMID:32482850; IEA
- Cep250 (centrosomal protein 250): located in, IDA PMID:30998843; IEA; ISO
- Bbs5 (Bardet-Biedl syndrome 5): is active in, IBA | located in, IDA PMID:15137946; ISO PMID:22922713
- Disc1 (disrupted in schizophrenia 1): located in, IDA (part of camera-type eye photoreceptor cell; part of retina) PMID:22031837
- Cyld (CYLD lysine 63 deubiquitinase): located in, IDA PMID:25134987; ISO
- 2700049A03Rik (RIKEN cDNA 2700049A03 gene): is active in, IBA | located in, ISO PMID:24421332
- Kif17 (kinesin family member 17): located in, IDA PMID:19384852; ISO PMID:22922713
- Bbs4 (Bardet-Biedl syndrome 4): is active in, IBA | located in, IEA; ISO; ISO PMID:22922713
- Enkd1 (enkurin domain containing 1): located in, IDA PMID:35301795; IEA; ISO
- Ofd1 (OFD1, centriole and centriolar satellite protein): is active in, IBA; ISO | located in, IDA PMID:20230748; ISO; IEA
- Ccdc57 (coiled-coil domain containing 57): is active in, IDA PMID:39592607
- Prkca (protein kinase C, alpha): is active in, ISO
- Cep20 (centrosomal protein 20): is active in, IBA | located in, IDA PMID:20551181; ISO
- Ttll5 (tubulin tyrosine ligase-like family, member 5): is active in, IDA PMID:17499049; IBA
- Fbf1 (Fas binding factor 1): is active in, IBA | located in, IEA; ISO
- Togaram1 (TOG array regulator of axonemal microtubules 1): located in, IDA PMID:26378256
- Bbs2 (Bardet-Biedl syndrome 2): is active in, IBA | located in, IEA; ISO; ISO PMID:22922713
- Sdccag8 (serologically defined colon cancer antigen 8): located in, IDA (part of retina; part of photoreceptor cell cilium) PMID:29899041; IEA; ISO
- Saxo1 (stabilizer of axonemal microtubules 1): is active in, IBA | located in, ISO
- Fank1 (fibronectin type 3 and ankyrin repeat domains 1): located in, IDA PMID:27914912
- Ift172 (intraflagellar transport 172): is active in, IBA | located in, ISO PMID:17312020
- Mkks (McKusick-Kaufman syndrome): located in, IDA (part of camera-type eye photoreceptor cell; part of retina) PMID:22446187; IEA; ISO
- Cfap263 (cilia and flagella associated protein 263): is active in, IBA | located in, IEA
- Ush1g (USH1 protein network component sans): located in, IDA (part of retina) PMID:17906286
- Csnk1a1 (casein kinase 1, alpha 1): located in, IDA PMID:25644602
- Camsap2 (calmodulin regulated spectrin-associated protein family, member 2): located in, IDA PMID:32482850; IEA
- Cfap157 (cilia and flagella associated protein 157): is active in, IBA | located in, IDA PMID:27965440
- Rttn (rotatin): is active in, IBA | located in, IEA; ISS; ISO
- Cys1 (cystin 1): located in, IDA PMID:11854326
- Lca5 (Leber congenital amaurosis 5 (human)): located in, IDA (part of photoreceptor cell) PMID:24833722; ISO
- Bbof1: located in, ISS
- Ttll1 (tubulin tyrosine ligase-like 1): is active in, IDA PMID:17499049; IBA
- Dync2i2 (dynein 2 intermediate chain 2): located in, IDA PMID:24183451; IEA; ISO
- Ush2a (usherin): located in, IDA (part of retina) PMID:17906286
- Exoc7 (exocyst complex component 7): is active in, IDA PMID:28576874
- Rilpl1 (Rab interacting lysosomal protein-like 1): is active in, IBA | located in, IEA; ISO

Genes annotated directly: located in, ISO (135):
- Abcc3 (ATP-binding cassette, sub-family C member 3)
- Abraxas2 (BRISC complex subunit)
- Acaa2 (acetyl-CoA acyltransferase 2)
- Acly (ATP citrate lyase)
- Adcy9 (adenylate cyclase 9)
- Adh1 (alcohol dehydrogenase 1 (class I))
- Adrb2 (adrenergic receptor, beta 2)
- Agtpbp1 (ATP/GTP binding protein 1)
- Akt3 (Akt serine/threonine kinase 3)
- Alms1
- Alpk1 (alpha-kinase 1)
- Arl13b (ADP-ribosylation factor-like 13B)
- Arl2 (ADP-ribosylation factor-like 2)
- Atf3 (activating transcription factor 3)
- Atp2b4 (ATPase, Ca++ transporting, plasma membrane 4)
- Axdnd1 (axonemal dynein light chain domain containing 1)
- Bag3 (BCL2-associated athanogene 3)
- Bcl3 (B cell leukemia/lymphoma 3)
- Braf (B-Raf proto-oncogene, serine/threonine kinase)
- Bub1b (BUB1B, mitotic checkpoint serine/threonine kinase)
- Cc2d1a (coiled-coil and C2 domain containing 1A)
- Ccdc13 (coiled-coil domain containing 13)
- Ccdc14 (coiled-coil domain containing 14)
- Ccdc50 (coiled-coil domain containing 50)
- Cdkn1b (cyclin dependent kinase inhibitor 1B)
- Cep131 (centrosomal protein 131)
- Cep162 (centrosomal protein 162)
- Cep170 (centrosomal protein 170)
- Cep290 (centrosomal protein 290)
- Cep68 (centrosomal protein 68)
- Cep72 (centrosomal protein 72)
- Cfap298 (cilia and flagella associate protien 298)
- Cfap70 (cilia and flagella associated protein 70)
- Chrm2 (cholinergic receptor, muscarinic 2, cardiac)
- Chrna3 (cholinergic receptor, nicotinic, alpha polypeptide 3)
- Cip2a (cell proliferation regulating inhibitor of protein phosphatase 2A)
- Ckap5 (cytoskeleton associated protein 5)
- Cntrl (centriolin)
- Creb1 (cAMP responsive element binding protein 1)
- Cspp1 (centrosome and spindle pole associated protein 1)
- Ctnnb1 (catenin beta 1)
- Ctnnd1 (catenin delta 1)
- Daam1 (dishevelled associated activator of morphogenesis 1)
- Dis3l (DIS3 like exosome 3'-5' exoribonuclease)
- Dync2i1 (dynein 2 intermediate chain 1)
- Egfr (epidermal growth factor receptor)
- Epb41l3 (erythrocyte membrane protein band 4.1 like 3)
- Erc1 (ELKS/RAB6-interacting/CAST family member 1)
- Ffar4 (free fatty acid receptor 4)
- Fzd6 (frizzled class receptor 6)
- Gabarapl1 (GABA type A receptor associated protein like 1)
- Gnai1 (G protein subunit alpha i1)
- Gnai2 (G protein subunit alpha i2)
- Gnai3 (G protein subunit alpha i3)
- Guca1b (guanylate cyclase activator 1B)
- Haus7 (HAUS augmin-like complex, subunit 7)
- Hipk1 (homeodomain interacting protein kinase 1)
- Hras (Hras proto-oncogene, GTPase)
- Ift43 (intraflagellar transport 43)
- Ipmk (inositol polyphosphate multikinase)
- Katnip (katanin interacting protein)
- Kif11 (kinesin family member 11)
- Kif2a (kinesin family member 2A)
- Kmt5b (lysine methyltransferase 5B)
- Lrrk2 (leucine-rich repeat kinase 2)
- Mak (male germ cell-associated kinase)
- Map4 (microtubule-associated protein 4)
- Mapk1 (mitogen-activated protein kinase 1)
- Mapk3 (mitogen-activated protein kinase 3)
- Mapkapk2 (MAP kinase-activated protein kinase 2)
- Marchf7 (membrane associated ring-CH-type finger 7)
- Mical1 (microtubule associated monooxygenase, calponin and LIM domain containing 1)
- Mme (membrane metallo endopeptidase)
- Mns1 (meiosis-specific nuclear structural protein 1)
- Mphosph9 (M-phase phosphoprotein 9)
- Myof (myoferlin)
- Naa11 (N(alpha)-acetyltransferase 11, NatA catalytic subunit)
- Ncapd2 (non-SMC condensin I complex, subunit D2)
- Ncbp2 (nuclear cap binding protein subunit 2)
- Nek2 (NIMA (never in mitosis gene a)-related expressed kinase 2)
- Nek4 (NIMA (never in mitosis gene a)-related expressed kinase 4)
- Nfe2l2 (nuclear factor, erythroid derived 2, like 2)
- Nin (ninein)
- Nup85 (nucleoporin 85)
- Ocrl (OCRL, inositol polyphosphate-5-phosphatase)
- Odf2 (outer dense fiber of sperm tails 2)
- Pdia6 (protein disulfide isomerase associated 6)
- Pdzd7 (PDZ domain containing 7)
- Pik3r4 (phosphoinositide-3-kinase regulatory subunit 4)
- Pogz (pogo transposable element with ZNF domain)
- Pola2 (polymerase (DNA directed), alpha 2)
- Ppp4r4 (protein phosphatase 4, regulatory subunit 4)
- Pqbp1 (polyglutamine binding protein 1)
- Prkaa1 (protein kinase, AMP-activated, alpha 1 catalytic subunit)
- Prkaa2 (protein kinase, AMP-activated, alpha 2 catalytic subunit)
- Prkcz (protein kinase C, zeta)
- Prkd3 (protein kinase D3)
- Prpf6 (pre-mRNA splicing factor 6)
- Psmc4 (proteasome (prosome, macropain) 26S subunit, ATPase, 4)
- Psme3 (proteaseome (prosome, macropain) activator subunit 3 (PA28 gamma, Ki))
- Rab11fip3 (RAB11 family interacting protein 3 (class II))
- Rab11fip5 (RAB11 family interacting protein 5 (class I))
- Rab23 (RAB23, member RAS oncogene family)
- Rab6a (RAB6A, member RAS oncogene family)
- Rab6b (RAB6B, member RAS oncogene family)
- Rabl2 (RAB, member RAS oncogene family-like 2)
- Rabl6 (RAB, member RAS oncogene family-like 6)
- Rpap3 (RNA polymerase II associated protein 3)
- Rrm1 (ribonucleotide reductase M1)
- Ruvbl2 (RuvB-like AAA ATPase 2)
- S100b (S100 protein, beta polypeptide, neural)
- Saxo6 (stabilizer of axonemal microtubules 6)
- Sema4d (sema domain, immunoglobulin domain (Ig), transmembrane domain (TM) and short cytoplasmic domain, (semaphorin) 4D)
- Ska1 (spindle and kinetochore associated complex subunit 1)
- Slc1a5 (solute carrier family 1 (neutral amino acid transporter), member 5)
- Smad3 (SMAD family member 3)
- Smad4 (SMAD family member 4)
- Smad6 (SMAD family member 6)
- Smad7 (SMAD family member 7)
- Smg6 (SMG6 nonsense mediated mRNA decay factor)
- Sntb2 (syntrophin, basic 2)
- Stil (Scl/Tal1 interrupting locus)
- Sting1 (stimulator of interferon response cGAMP interactor 1)
- Tacc3 (transforming, acidic coiled-coil containing protein 3)
- Tcea2 (transcription elongation factor A (SII), 2)
- Tchp (trichoplein, keratin filament binding)
- Tek (TEK receptor tyrosine kinase)
- Tsc1 (TSC complex subunit 1)
- Tubgcp2 (tubulin, gamma complex component 2)
- Tubgcp5 (tubulin, gamma complex component 5)
- Tulp3 (TUB like protein 3)
- Txnl4a (thioredoxin-like 4A)
- Utrn (utrophin)
- Vcp (valosin containing protein)
- Wdr90 (WD repeat domain 90)

Genes annotated directly: located in, IEA; ISO (40):
- Slain2 (SLAIN motif family, member 2)
- Lrrc45 (leucine rich repeat containing 45)
- Pkhd1 (polycystic kidney and hepatic disease 1)
- Haus3 (HAUS augmin-like complex, subunit 3)
- Ccdc81 (coiled-coil domain containing 81)
- Sclt1 (sodium channel and clathrin linker 1)
- Hdac6 (histone deacetylase 6)
- Dctn2 (dynactin 2)
- Map2k1 (mitogen-activated protein kinase kinase 1)
- Bbip1 (BBSome interacting protein 1)
- Gli1 (GLI-Kruppel family member GLI1)
- Tbc1d30 (TBC1 domain family, member 30)
- B9d2 (B9 protein domain 2)
- Jade1 (jade family PHD finger 1)
- Tbc1d7 (TBC1 domain family, member 7)
- Ruvbl1 (RuvB-like AAA ATPase 1)
- Cep350 (centrosomal protein 350)
- Iqcb1 (IQ calmodulin-binding motif containing 1)
- Fam184a (family with sequence similarity 184, member A)
- Arl2bp (ADP-ribosylation factor-like 2 binding protein)
- Cdk5rap2 (CDK5 regulatory subunit associated protein 2)
- Ckap2 (cytoskeleton associated protein 2)
- Mks1 (MKS transition zone complex subunit 1)
- Spice1 (spindle and centriole associated protein 1)
- Cdk2 (cyclin dependent kinase 2)
- Cep44 (centrosomal protein 44)
- Cntrob (centrobin, centrosomal BRCA2 interacting protein)
- Rabep2 (rabaptin, RAB GTPase binding effector protein 2)
- Crocc (ciliary rootlet coiled-coil, rootletin)
- Ift74 (intraflagellar transport 74)
- Cep192 (centrosomal protein 192)
- Cep43 (centrosomal protein 43)
- Gli2 (GLI-Kruppel family member GLI2)
- Ccdc88a (coiled coil domain containing 88A)
- Kif20b (kinesin family member 20B)
- Tex12 (testis expressed 12)
- Ccdc146 (coiled-coil domain containing 146)
- Intu (inturned planar cell polarity protein)
- Cep152 (centrosomal protein 152)
- Cep89 (centrosomal protein 89)

Genes annotated directly: is active in, IBA | located in, ISS; IEA; ISO (13):
- Dync2li1 (dynein cytoplasmic 2 light intermediate chain 1)
- Ccsap (centriole, cilia and spindle associated protein)
- Agbl4 (ATP/GTP binding protein-like 4)
- Tapt1 (transmembrane anterior posterior transformation 1)
- Poc1a (POC1 centriolar protein A)
- Cplane2 (ciliogenesis and planar polarity effector 2)
- Cep19 (centrosomal protein 19)
- Spata7 (spermatogenesis associated 7)
- Entr1 (endosome associated trafficking regulator 1)
- Cep78 (centrosomal protein 78)
- Cfap20 (cilia and flagella associated protein 20)
- Ccdc61 (coiled-coil domain containing 61)
- Poc1b (POC1 centriolar protein B)

Genes annotated directly: located in, ISS; IEA; ISO (9):
Ccdc66, Luzp1, B9d1, Mapk15, Wrap73, Agbl2, Cdk10, Cadps2, Ptpn23

Genes annotated directly: located in, IEA (10):
- Cimip2a (ciliary microtubule inner protein 2A)
- Ccdc170 (coiled-coil domain containing 170)
- Drc2 (dynein regulatory complex subunit 2)
- Efhc2 (EF-hand domain (C-terminal) containing 2)
- Psmb4 (proteasome (prosome, macropain) subunit, beta type 4)
- Cdc45 (cell division cycle 45)
- Cfap90 (cilia and flagella associated protein 90)
- Ccdc178 (coiled coil domain containing 178)
- Camsap1 (calmodulin regulated spectrin-associated protein 1)
- Drc10 (dynein regulatory complex subunit 10)

Genes annotated directly: located in, ISS; ISO (5):
- Nedd9 (neural precursor cell expressed, developmentally down-regulated gene 9)
- Cdkl5 (cyclin dependent kinase like 5)
- Aurka (aurora kinase A)
- Ptk2 (PTK2 protein tyrosine kinase 2)
- Rab28 (RAB28, member RAS oncogene family)

Genes annotated directly: is active in, IBA (8):
Ttll13, Fbxw8, Cfap100, Cfap184, Rilpl2, Rilp, Ttll2, Saxo2

Further genes annotated to more specific terms (1):
Cdc14a

GO term: ciliary basal body
A membrane-tethered, short cylindrical array of microtubules and associated proteins found at the base of a eukaryotic cilium (also called flagellum) that is similar in structure to a centriole and derives from it. The cilium basal body is the site of assembly and remodeling of the cilium and serves as a nucleation site for axoneme growth. As well as anchoring the cilium, it is thought to provide a selective gateway regulating the entry of ciliary proteins and vesicles by intraflagellar transport.
Identifier: GO:0036064
Synonyms: cilial basal body; cilium basal body; kinetosome; microtubule basal body
Parent terms: is a microtubule organizing center; part of cilium
Child terms with annotated genes: kinociliary basal body (3)
